# HS255T

Organism: Homo sapiens
Source: Harmonizome dataset CCLE Cell Line Gene Expression Profiles
Set type: cell line
Association: gene-cell line associations by differential expression of gene across cell lines
Measurement: gene expression by microarray

High expression (441):
DCN, RNF217-AS1, IGFBP5, SGIP1, SULF1, GREM1, ADCY9, ZBTB47, PARM1, SNTB2, LUM, PPP1R3C, USP53, TBC1D19, LOC100506679, FLJ21369, SMCO3, FILIP1L, DYNC1LI2, FOXF1, HSD17B6, MYOCD, HECTD2, TMEM47, ISOC1,
DORIP1, LBH, CHRM2, C1QTNF7, NKX2-3, PTGER3, CCDC71L, PAMR1, KIF1C, C14orf180, ADAMTS5, ENPP7, LOC100506175, WNT2, MAP1A, CEMIP, LRRC2, DKK2, TNXB, SLC27A6, NPHP3, NPTN, KRTAP10-11, ANKRD60, PGRMC2,
CNNM2, TNFRSF11B, NEXN, RTN4, DNAJB14, SCN9A, ANTXR1, COL12A1, IRAG1, WWTR1-AS1, SSC5D, NFYB, SGCD, PODN, CARMN, KRTAP9-4, FAM170B, SERINC1, IGIP, STOM, LUZP2, BTBD8, ZNF25, HBD, SVEP1,
GOT1L1, ANGPTL2, FYCO1, LPP, SYPL2, FBLN5, MYH11, GALNT15, HTR7P1, LCLAT1, AOC3, RB1CC1, FGF7, LINC00597, TCF21, PKD2, LINC00314, DIRC3, GARRE1, ACAN, KLHL10, TMEM176B, EEA1, SYNPO2, ADAM33,
MIR100HG, JAM2, PDE5A, SERPING1, WDR38, LRRN4CL, FGL2, RND3, LINC01599, STON1, C1orf198, HCFC2, PSG4, NFASC, KCNE1, LINC02716, PRB3, PLPP4, RSPO2, ADH1B, LMOD1, GABARAPL1, C2CD2, TNS1, CCDC68,
NABP1, GSTM5, ACTG2, LOC100507165, MAGI2-AS3, THBS2, FZD7, SHISA3, JAZF1, PODNL1, RASSF3, MYLK, COLEC10, CACNG7, WFDC1, MRAS, CDR1, VGLL3, DNAAF9, C1QC, SCT, LOC286114, C17orf67, WWC2, TSC22D1-AS1,
CALD1, ADGRD1, PLN, INMT, ITGA8, LINC01561, B3GAT1-DT, RBPMS, FBN2, SH3PXD2A, ARMCX3, BDKRB1, SPATA31F2P, OR1F1, AWAT1, FNDC1, CFAP299, ATP10A, SELENOM, HMCN1, MYH2, CNN1, DDR2, BMPR2, SECISBP2L,
SSX2IP, VPS13A, SLC38A11, RDH10, ZFPM2, TSPAN2, VIPR2, SYNC, ZBTB4, GARIN1B, SPON2, SEL1L2, TUB, ACVRL1, MIR22HG, GPR20, LALBA, TARS3, FGD4, TBC1D23, PROX2, TMEM176A, CRMA, FHIP2A, SHISAL1,
DRAM1, PARVA, GREM2, ACTC1, MICU3, DGKI, DCLK2, SYNPO, SOD3, SHC3, BDH2, PTN, CSHL1, LOC100506725, CALR3, RECK, TAC4, RCAN2, ARID5B, COL1A1, LOC727944, ITGBL1, FAT4, C1R, MYH1,
PARD3B, MYF6, TPPP2, PCDH18, IVNS1ABP, CHL1, F11, WNT8A, CSDC2, MAB21L2, FCN2, ARHGAP20, MFGE8, LOC146513, MASP1, SNORA74A, SEC24D, MUSK, TMTC1, KLHDC1, FAM13B, PELO, PCYOX1, YPEL5, PLA2R1,
FIBIN, CCPG1, CH25H, BLTP1, RASL11A, KRTAP1-5, PPP1R12B, IGF2-AS, GLS, MOSPD2, RSU1, PDLIM2, LOC100507507, SLC24A3, ATRNL1, CACNA1C, CACNB2, STXBP3, TNS3, GCNT4, CYS1, PRKD1, TM2D1, PALLD, ZNF563,
CORIN, LINC00312, C8orf34, A1BG-AS1, CRIM1, PLXDC1, PRSS12, LOC100506790, ARRDC4, MCHR2, SLC38A2, NCKAP1, ZYG11B, LMO7, LOC284798, LAYN, LRTM2, AMELX, C1S, PIK3IP1, PKD1L1-AS1, MRGPRF, PRRG1, RHOBTB1, NRXN3,
PDGFRB, MKX, GCNT7, COMP, CSRP2, BDKRB2, CLIP1, LURAP1, LILRA4, JCAD, FAM228A, CDC42EP3, CLIP4, LOC100130548, COX7A1, GOLM2, PLSCR4, MXRA7, RASSF2, MMP2, BMP6, RABGAP1, CALHM5, CYP4F8, MKRN7P,
SNORD8, RBMS3, OR51E1, CDH6, INTU, CPXM2, COL14A1, APOBEC3F, CTIF, ADAMTS19, CNTN3, LOC100506368, HEATR5A, SPHAR, THY1, SEPTIN11, SLC8A1, MAP3K20, SSPN, CSN3, LINC00305, CXCL14, FZD4, WDR44, SCN4B,
ZFAND5, APRG1, MAFK, ASPN, ADH5, LIMS2, XG, CHRDL1, FLNC, L3MBTL3, OR51E2, ARLN, HAND2-AS1, FRY, DRC7, NLRP8, SKI, F10, MYL6, ALDH1A1, TMX3, LOC729506, CATSPERE, HERC3, HEBP1,
SYT15, DOP1A, UFM1, LMOD2, TEX35, CREBRF, ITPRID1, SGMS2, HBB, VCAM1, TWSG1, FMOD, BOC, ZNF449, PEAK1, MYLK2, LOC100506497, LAPTM4A, MIR497HG, IL36B, KLK3, CAPS2, LOC728392, BPIFB6, SPAG8,
CD1D, RMDN2, PHACTR2, LCAT, SCN5A, GLI2, VAT1L, SLC25A27, KCTD10, P3H2, PKIG, MGARP, TGFBR1, STX12, MOCS2, KIAA1755, CCDC170, ZCWPW2, CCL8, KANK2, RNF112, ADAM19, BDNF, LRCH2, ABCB4,
NXF5, ACTA2, CYP2W1, FGF17, SLC2A10, TMEM200B, SELENOP, RAB23, RSPO1, PLPP1, ADH4, HSPB7, TRAK2, DPT, CEP104, ITIH3

Low expression (1415):
PPIH, DBF4, TPRKB, NUP85, HMMR, CPSF4, RFC3, TRIM28, TPX2, SSRP1, CDK1, NUP107, PPIF, DDX39A, NDC1, RPS16, RECQL4, AGPAT5, TTK, FANCG, FBXO5, JPT2, KIF2C, ZBTB9, EFTUD2,
RAD54B, RFC2, PAICS, FEN1, ITGB3BP, MRPS2, RFC4, DDX56, SMC4, PRIM1, DDX23, GINS3, DKC1, BUB1B, PPP1CA, SURF2, NELFCD, FBL, RPAP1, HNRNPAB, AURKA, PRPF4, NOLC1, ASPSCR1, RANBP1,
CCNB1, NOP2, FASTKD4, NDC80, RPA3, BLM, TRIP13, MCM3, ASF1B, NCAPH, TWNK, CDCA5, GTF3C5, POLR2H, POLE2, TARS2, SAP25, CHAF1B, ZNF852, TFAM, XPO5, VRK1, DDX11, SNRPB, INCENP,
RPL8, GINS1, NOP56, ESCO2, RAD9A, ZWILCH, PTBP1, BORA, RNASEH2A, RFC5, SNRPF, CENPW, AURKB, CDC25C, POC1A, GRWD1, MEPCE, UMPS, FIRRM, CCT2, HELLS, GEMIN4, MIS18A, DHRS13, TOP3A,
RELT, EXOSC5, NAIF1, BUB1, CDC6, SPAG5, GART, AIFM1, NCAPG, TOP2A, CSE1L, PIGU, CMSS1, CDC7, CHCHD2, AMIGO3, DARS2, RRP1, ESPL1, SPC25, RACGAP1, KIF14, LAS1L, PPAT, B4GALT3,
MCM4, MCM7, CLN6, NAT10, ECSIT, PKMYT1, CDC20, MLST8, NCAPD2, CHTOP, UTP18, GTF3C2, RPS21, POLE, RNF220, MRPL12, MCM2, PCIF1, CKS2, ILF2, HASPIN, TUBG1, NOC4L, FARSA, ATP5MC1,
CCNB2, NUP205, CCT4, HSP90AB1, TIMELESS, BYSL, SLC25A5, NUSAP1, DLGAP5, C11ORF48, MKI67, APH1A, KIF4A, CSTF1, GGCT, KIF15, FANCD2, CIDEA, CENPE, LMNB1, MRPS30, CISD2, NSUN2, ZMYND19, CCT3,
POLR1C, OR7A17, NOP58, MARS2, HJURP, MLXIPL, GINS2, DDX28, FOXRED1, DEPDC1B, PLK4, KNSTRN, PPT1, THOP1, USP1, TOE1, HDAC6, ZWINT, LSM6, CDT1, CCT7, USP21, CDK4, ATG4D, STIP1,
PRPF38A, EZH2, TRAIP, SAAL1, DTL, PARS2, HDGF, WDR74, SKA3, MIOS, SRSF2, POLA1, NUP62, TROAP, SAMD1, BIRC5, NXT1, ATAD2, PLAGL2, CCDC138, UNC5A, MTFR2, POC5, ACTR5, LSM2,
CNOT10, PFDN2, RAD51AP1, MOS, HNRNPCL1, HDAC3, KIFC1, GTSE1, AKAP8L, USP39, SIRT6, NUF2, UBE2T, NDE1, AUP1, RUVBL2, CAD, DHX15, RTEL1, DDIAS, CEP72, MRRF, ANKRD54, CDCA4, TOR2A,
CENPA, PPM1G, EIF4A3, SNRPC, CENPF, CPSF1, AKAP8, SRSF7, CNPY3, LGALS2, CYC1, FUS, FANCI, SNRPD2, NEK2, PRPF19, ASPM, PLK1, ZNF384, SGTA, TACC3, MRPL38, MAD2L1, PRC1, CDCA2,
TRAP1, PQBP1, AHCY, GMNN, ZNF526, TSEN54, SMYD5, SETD1A, RNF40, CHTF18, ZNHIT2, MED22, POLR1H, MCM5, MCRS1, NUP98, SAP130, NASP, ZNF473, SSTR2, PAQR4, C19orf48P, KNTC1, COIL, TCF19,
HMGB2, ARMC6, PRPF31, SLC25A39, PWP2, TIPIN, MAD2L1BP, STOML2, EIF3B, POLDIP3, HSPBP1, PCDHGA11, PTTG3P, COA7, ING5, PFDN6, PDRG1, GLE1, NARS2, PPP1R37, KLF16, NLRP10, RUVBL1, RBMX2, RPS6KB2,
MRPS34, RRP7A, FANCC, DDX54, IGHMBP2, SARDH, EXO1, MND1, RITA1, PTTG1, SMPD2, CDK5RAP1, MRPL3, TUBGCP4, NDUFS3, OIP5, TMCO6, XRCC1, HNRNPF, TOMM34, URB2, CIT, RAE1, SACK1D, DIAPH1,
TMPO, ARHGAP19, LIG1, MCM6, LRRC46, POLD2, CDCA8, PRMT1, MRPS5, CSTF2, PITX3, POLD1, BRICD5, MCM8, USP10, UBTF, SF3B2, POLQ, HAUS5, MYO7B, MCM3AP-AS1, ACAP1, RMI2, CKAP2L, MRPL11,
PDSS1, MTHFD1, NVL, POLR1G, SLC37A4, COX7C, OGFOD2, PARP2, SS18L2, KIF11, SYMPK, CD1E, REXO4, POLE3, DCTPP1, RPL38, WDHD1, OXNAD1, HAUS4, NELFB, CDCA3, UBAP2L, NDUFV1, NOL11, SRRT,
XPO1, NHP2, ATP5F1B, NR1H3, ZC3H3, UCKL1, QSOX2, DTYMK, METTL13, CCNA2, KHDRBS1, HAT1, ZBED4, RMND5A, KIF22, ZNF202, CEP78, CKAP5, IMP3, UQCC4, ZNF689, SF3B3, FIGNL1, ZW10, PRPF6,
CHRNA5, PCCB, GTF2H4, IFNW1, PPFIA3, PIM3, SUV39H1, LYSET, CENPU, NIF3L1, NGDN, RFX1, PDCD2L, CFP, THAP11, SAPCD2, MYO19, MCAT, ZNF282, GCNT3, ZNF581, KRI1, SARS2, INO80E, ORC6,
AIMP2, CEP85, CEP250, METTL21C, GALE, FANCA, OR11A1, GMEB2, PYCR2, SPATA2, NUP35, LSM7, TOP1MT, CDC25B, SCRIB, CCDC34, ALKBH2, WDR89, HPRT1, LOC100288637, NUDT21, WDR5, CNKSR2, PRMT5, NAA40,
PUF60, LMNB2, NEMP1, NUP188, PLEKHJ1, ILF3, L2HGDH, ALYREF, PCNA, PGP, NRM, AVL9, REEP4, ZCCHC3, PSMD3, IMMP1L, PIGA, KNL1, TUBD1, FOXM1, CENPO, MOGS, H1-4, ZNF200, ANP32A,
VARS1, POLR3K, ARRB2, HAUS8, COX7A2, TAF5, DSN1, EEFSEC, RCC2, METTL17, SNRPA, UPF1, AXIN1, PHF5A, PAGR1, NACA4P, DUS3L, MRPL22, PPP1CC, MUS81, ADIPOR2, DDX51, SNRPD1, CDKN3, TMEM201,
NUP93, SURF6, MTG2, ABT1, UBAC1, NUP88, PCLAF, ISG20L2, CDC45, DCLRE1A, ZNF207, RAB35, LYPLA2, FOXJ1, PSRC1, DNMT1, GSTCD, CCNF, AATF, AAMP, COX8A, SMG9, U2AF1, HIRIP3, CENPL,
MCM10, KCNQ2, EXOSC8, IQGAP3, MRPL34, LSM4, INTS5, RMI1, CTCF, PROSER1, ADM5, TOMM6, RBM10, IFT56, NCAPD3, ZNF212, SMG5, RRM1, CCDC97, RPS3, UCHL5, ARF6, CNOT8, SUV39H2, PSMD4,
EARS2, DYNC2I2, TONSL, WDR83, ARHGEF1, TICRR, FDPS, NRF1, LYAR, CHAC2, FBXO46, ING1, NELFA, RFWD3, SLC25A10, CCT8, METTL21A, JPT1, EHMT2, IL21, PRPF3, WRAP73, SRSF1, PALB2, DCAF15,
UBE2I, GTF3C4, DUSP13B, CTNNBL1, HMX1, NUP50, COQ8B, RCL1, PRPF8, WRAP53, ADAMTSL2, CENPM, MMS19, ZNF787, CHEK1, POLR2J, PATL1, PMPCA, POLD3, RPA1, CHCHD1, HCFC1, ZNF507, IMMT, APOO,
HNRNPR, ZNF317, DNA2, TMEM258, LBR, FBXO45, MAPK14, PRELID1, MDC1, SAP30BP, COX6B1, ADAM30, MED9, KDM1A, ZNF747, NCAPG2, ADCK5, LMTK2, CHTF8, POLR2G, KIF20B, SFSWAP, SART3, NUP160, CDK2,
SPOUT1, RRP12, TYMSOS, RPL13A, MAP3K11, PAFAH1B3, INTS14, NEIL3, CALML4, CDK2AP2, ZNF428, IL17RE, MSH2, RBM8A, QTRT1, STK40, RPS14, CHAF1A, ZNF76, RRS1, ANKHD1, SFXN1, PLCB2, TRMT112, H2AX,
SF3B6, L3MBTL2, EXOSC2, FANCE, DHX8, SNRNP70, TMX2, DEPDC1, GPN3, DAZAP1, MRM2, TUBB4B, NIFK, UTP14A, GC, RBM28, ACRBP, CENPK, TRMT6, NR2C2AP, EFHB, ATP5PO, SRPK1, MRPS12, ORAI1,
MTHFD2L, PSPC1, APEX2, PSMA7, POP7, H4C2, THOC6, YJU2, PPAN, PTGES3, MAPKAPK5, AUNIP, SFMBT1, LOC100506470, PASK, PYGM, BEND3, UMOD, ANKRD18A, RTN4IP1, ERCC3, PARP1, GINS4, SEM1, OGDH,
SWSAP1, DNAAF5, ALKBH4, RBL1, TDP1, NFYA, C1orf74, MRPS17, CEP76, DEFB124, SETDB1, MXD3, SART1, MTF2, MED30, CEP128, C1orf35, MAD1L1, CEBPZ, BRMS1, CDC5L, GSX2, LTK, SCAMP5, LHB,
ARL5B, NDUFB7, PHKG2, HPS6, MAT2A, FANCL, KIF20A, PMF1, HSF1, LINC02912, UCK2, MRPL37, GID8, ECT2, TRA2B, DHX37, BARD1, SGO1, MVK, EBP, PARL, RALY, DNAJA3, NONO, COQ9,
LINC01023, TMEM186, MEN1, AARS2, SNHG1, C5orf47, UTP4, ELP4, DHPS, PPTC7, TTLL12, PHKG1, PHB2, PBX2, CDC25A, TMEM97, GTF2F1, SNRNP200, RAD51B, IDH3B, GMNC, NUP155, ATG9B, DVL2, FBXL19,
MCMBP, RACK1, NSD2, EXOSC4, H4C3, CCDC137, RPS19, TMEM151A, ATAD3B, PRMT2IP, RAD51, MAD2L2, POLA2, TTF1, HEY2, LGALS13, YRDC, DSCC1, SP8, PDE7A, ZNF367, TRIM11, ERCC6L, NFYC, RPUSD2,
CIAPIN1, MRPL10, DHX30, USP54, KTI12, ZNF646, RAD23A, SMC2, PTAFR, TRMT1, ATIC, GEMIN6, C5orf34, OGFR, RAX, GLRA3, TMUB1, RBBP7, H3C3, PRKCG, TRIM24, TSEN2, ACYP1, C14orf93, GPS1,
RBM42, NUBP1, TUBB, CLNS1A, RPL37A, UBE2C, TRMT5, CNOT1, SPRYD4, DBF4B, ROMO1, ABCA8, ACD, NPM3, NDUFB9, POLR2D, BRCA2, XRCC5, KARS1, KPNA2, PIK3CB, SAG, B9D2, STX10, COPZ1,
INTS9, C6orf136, BANP, PATZ1, TUBA1B, ERAL1, SLC25A19, UBN1, BZW2, RBM12, RPL35A, RASAL3, MGME1, CYREN, GTPBP6, PRPSAP1, ARHGAP27P1, CHCHD4, EMD, TCEANC2, CIAO2A, MRPL48, PKN3, AADACL2, SNORA68,
ATXN2L, WDR12, RDH12, ARL6IP6, MAP2K2, GPATCH3, POLR1B, BCL2L11, COQ7, SNX5, INTS7, CD22, SLC25A22, ERP29, KCTD5, MTFP1, TAF6L, PAK4, MUTYH, PNPT1, PRR11, NKPD1, RBM15, TMEM170A, EDC3,
MISP, MRPL9, CXXC1, NCOA5, STIL, KCNIP3, FARSB, IMP4, CYRIB, H3C11, MRPL24, RAD51D, CDCA7, KIF18A, PCDHA10, MIIP, SNRPD3, DONSON, DNM2, EMG1, SHMT1, BCS1L, POLR3E, E2F8, MED25,
NTHL1, HCAR1, RBM14, DNAJC7, COASY, NSMCE4A, TMEM160, SNORA64, CENPH, KLC2, RDH13, UNC80, UQCRC1, KPNB1, CLDN15, CSH2, KLHL12, CCDC22, PRPS2, YDJC, MELK, FOXK2, KLK11, FARS2, TRUB2,
SUPT16H, GLUD2, DDX27, MIS18BP1, UBALD2, PSMG3, IFT25, LRR1, PRR7, C12orf43, CSNK2A1, CHD4, SLC5A6, LIN52, TRMT2A, TSLIG3C, CDRT15L2, CCDC9, TRAF2, ENTREP2, TEX30, PPRC1, CIP2A, TTI1, WDR3,
GPSM2, DDX21, TRIM27, DPY30, GANAB, TXNL4B, POLR1A, MEGF10, EIPR1, CIMAP1D, RP1, CLUH, RPL4, DFFA, ATAD5, TRRAP, ZNF16, ENDOG, ALDH16A1, DAXX, PPP2R5D, PCNT, VPS72, G3BP1, TYMS,
LOC100147773, MSH6, PGAP2, SMARCB1, MRPL14, PPIL2, ACOD1, SSNA1, ASXL1, ZNF628, RFC1, WDR18, TTC31, CYP7A1, PI16, CPSF3, OLFM2, SMARCD2, HILPDA, RCE1, POLDIP2, WDR4, GALK1, ACP1, DDX49,
ESX1, SHLD1, SRP68, NDUFS6, MCM9, PBK, MCCC2, RBM22, TKT, ABHD11, UBAP2, ZBTB35, RRM2, GPN1, ADNP, RPRD1B, HAUS7, SNORD104, FANCM, COA1, BNIP1, DHRS11, GAR1, DAP3, SKA1,
GCN1, PCNX3, ALG3, IYD, CCT8L2, GCDH, PIAS4, LSM3, OR51M1, SLC68A1, DDX10, E2F4, GMEB1, RAD54L, GEMIN5, ARRDC1, SLF1, FLAD1, MRPS22, KAT5, DNAJB1, IL27RA, ELAVL1, MKS1, SF1,
PIGH, ASCC2, NACA, AVP, ZP4, STARD3, ZNF574, GTPBP3, TEX10, TMEM102, ELK1, COQ3, NUDT5, ISM1, NHERF1, ECE2, BMS1, RGS6, MED24, ARC, ACACA, SF3A1, ERG28, CRYGA, PIGC,
TFIP11, RFPL3, PFDN1, SAE1, ENTR1, NPM1, RTL10, TAF1A, CXCR3, BCKDHA, DPF1, H4C13, RHOT2, HNRNPC, USP3, SGO2, SENP1, TRIM36, HDHD3, SLC3A2, GPANK1, IMPDH2, HMCES, CASP2, EIF6,
ERF, DPH7, INTS4, CPAP, RNF138, HINFP, UTY, LIAS, CFAP298, SLC25A40, MRPL46, ARL6IP1, RHCE, M6PR, RBBP8, GPR19, ZNF219, PPP1R16A, NCOA6, LIG3, PAF1, PRRC2B, AJAP1, PITHD1, COX4I1,
TENT4A, UNG, PSMD13, CCP110, AFG2B, FRMD8P1, WARS2, HEATR1, SAC3D1, PRRC2A, LOC400654, ATXN7L3B, DCAF11, GET4, PSORS1C2, DDX55, KCTD2, CEP192, THRAP3, MAGEC1, NUDC, BPIFC, WBP11, TCERG1, MYBL2,
GEMIN2, ARHGAP33, NRBP1, PYCR3, NECAB1, PF4, RCSD1, ZNF358, SULT4A1, WNT1, ATP5MC2, TBC1D14, BAG6, LRRC58, NDUFAB1, BRCA1, ZFYVE27, RPS11, FGF18, PSMA6, XKR4, PACC1, COA6, DHX16, SMARCC1,
BIK, MRPL28, CHD1, MTNAP1, SDF2L1, ZDHHC22, HARS2, LOC100506526, USH2A, CDKN2D, STK4, KLLN, MRPL47, C2orf15, KRT4, NSMCE2, WDR46, TMEM116, ZRANB3, PHB1, TRPM6, OR8G2P, ZSCAN25, NFKBIL1, MVB12A,
EZR, H2AZ1, MPI, NFKB2, MAZ, CNNM4, TIMM17B, CCR1, SYCE2, B3GALT1, RTTN, DPM2, MC4R, CCDC12, CCNT1, ENOPH1, NAE1, LOC100507537, SAP30, ABHD3, SGSM3, OR8B2, YY1AP1, ANKRD31, VTCN1,
TEDC2, IL27, PPP6R1, PPP1R35, TIMM8A, ATXN7L3, SNHG4, FAF1, LOC100506530, TOPBP1, THAP7, TLNRD1, CFAP20, CLP1, CEP152, OTUB1, PET100, RBM27, WDR75, TMEM18, SAFB, TIMM9, ERGIC3, NUP37, CCHCR1,
DDX1, KREMEN2, SEPHS1, RPS6KA5, CCNE2, PLS1, UQCC3, PPP5C, RPIA, ATP5PB, CCDC77, H2AC17, TMEM177, NCAPH2, FEV, PPP4C, ARF1, TAMM41, IL34, IGFLR1, IQSEC3, AKAP1, MRPS28, EIF2B5, SORCS1,
FAM161A, SEC23B, HDAC1, MARK2, LOC440704, RPL30, SNRNP35, TELO2, PIH1D1, RHEBL1, RBM38, DNTTIP1, KIF2A, MRPL4, CEP55, C8A, GSK3A, RPUSD4, SF3A3, SHANK2-AS3, MPHOSPH9, ENSA, SMC1A, NADK, NKRF,
CKLF, UNK, ASTE1, CITED1, ORC2, CRYBB3, MRPS33, NUBP2, RCC1, PAXIP1, METTL3, PSKH2, SLBP, SMC6, ATL2, SGF29, ZNF346, COX5A, DGKZ, KHSRP, GEN1, SLC12A3, NPRL3, DDX31, TBC1D31,
MDH1, ZNF710, PSME3IP1, HTRA2, APEX1, XRCC2, DCLRE1B, MRGBP, ZNF274, PRKAB1, TMEM38B, OCA2, GABRB2, PRR14, RABL6, TMEM86B, SPNS1, MACROH2A1, PIGO, GCAT, SLC22A31, SHISA8, SYT2, PCBP1, SDE2,
TK1, PDXP, ALPK3, ATF3, DENND4B, ARRDC2, MRPS18B, MSI2, RNF167, PIP4P1, EPPIN, PSMB7, ILKAP, FLOT2, C17orf58
